# SLC7A2

Organism: Homo sapiens
Source: Enrichr library BioPlex 2017
Set type: proteins that physically interact with the named protein or belong to its complex
Resource: http://bioplex.hms.harvard.edu/

Genes (20):
VIPR1, PTGIR, SLC60A1, CYP2C18, YIPF3, C5AR2, LGALS3, TSPAN5, C3AR1, VSIG4, CD83, DLK2, ATP6V0E1, FPR2, ZFYVE27, NT5E, GABRE, TMPRSS11B, UPK1A, VAPB
